Gene set: TTBK1 IDG kinase ARCHS4 coexpression
Species: Homo sapiens
Database: Enrichr library ARCHS4 IDG Coexp
Set type: genes whose expression correlates most with the named gene across public RNA-seq samples
Resource: http://amp.pharm.mssm.edu/archs4

Genes (299):
ABCA2, ABR, ACAP3, ADAM11, ADAM22, ADCY1, ADGRB2, ADGRL1, ADORA1, AGAP1, AGAP2, AIFM3, AK5, ANK2, ANKRD24, APBA1, APBA2, APBB1, APC2, APLP1, ARHGDIG, ARHGEF25, ARHGEF4, ARHGEF9, ARNT2,
ASPHD1, ASPNAT, ASTN1, ATP1A2, ATP1A3, ATP1B2, ATP2B2, ATP2B3, ATP6V0A1, ATP6V0E2, ATP9A, B3GAT1, BRSK1, BRSK2, BSN, CA11, CABP1, CACNG3, CACNG7, CADM3, CADM4, CALM1, CALM3, CALY, CAMK2A,
CAMK2B, CAMKK2, CASKIN1, CDH22, CDK5R2, CELF3, CELSR2, CEND1, CERS1, CHD5, CHN1, CHRM1, CHST1, CLIP2, CLIP3, CLSTN1, CLSTN3, CNTNAP1, CORO2B, CPLX1, CPLX2, CPNE6, CRTC1, CTIF, CTNND2,
DCLK1, DCTN1, DDN, DIRAS1, DIRAS2, DLG4, DLGAP1, DLGAP3, DNAJB2, DNAJC6, DNM1, DOCK3, DUSP8, ELAVL3, ENC1, ENO2, EPB41L1, FAIM2, FAM131B, FAM163B, FAM168A, FAM219A, FBXO2, FBXO41, GABBR1,
GABBR2, GABRA1, GABRD, GALNT17, GAS7, GDI1, GNAO1, GPR162, GPRC5B, GPRIN1, GRIK5, GRIN1, GRIN2C, GRM4, HAPLN4, HCN2, HPCA, HPCAL4, HRH3, HSPA12A, IDS, IGSF8, IQSEC2, IQSEC3, JPH3,
JPH4, KCNA1, KCNA2, KCNC1, KCNC3, KCNH3, KCNJ10, KCNJ4, KCNJ9, KCNQ2, KCNS1, KCNT1, KIAA0513, KIAA1549L, KIF1B, KIF3C, KIF5A, KIFC2, KLC2, KNDC1, LGI3, LHFPL4, LMTK1, LMTK3, LONRF2,
LRRC4B, LRTM2, LYNX1, MAG, MAP1A, MAP3K10, MAPK4, MAPK8IP1, MAPK8IP2, MAPK8IP3, MAPRE3, MAPT, MCF2L, MDGA1, MGAT5B, MPPED1, MT3, MTSS2, MTURN, NAPB, NCAM1, NCDN, NCS1, NDRG2, NDRG4,
NFASC, NGEF, NMNAT2, NPTXR, NRGN, NRXN2, NSG2, NXPH3, NYAP1, OLFM1, OPCML, PACSIN1, PALM, PAQR6, PCDHGC5, PCSK1N, PDXP, PDZD4, PGBD5, PHF24, PHYHIP, PI4KA, PIANP, PIP4K2B, PIP5K1C,
PITPNM3, PKD1, PLEKHB1, PNMA3, PNMA8B, PPFIA3, PPFIA4, PPP2R2C, PPP2R5B, PPP3R1, PRKAR1B, PRKCZ, PRR36, PRRT1, PRRT2, PSD, PSD2, PSD3, PTGDS, RAB11FIP4, RAB3A, RAB6B, RAP1GAP, RAPGEF4, RASGRF1,
RBFOX1, RBFOX3, RIMS3, RIMS4, RP5-1187M17.10, RPH3A, RUNDC3A, RUSC2, SCAMP5, SCN1B, SCN2B, SCN4B, SCN8A, SEPTIN3, SEPTIN4, SEPTIN5, SEPTIN8, SEZ6L2, SH3GL2, SHANK1, SHC3, SLC12A5, SLC17A7, SLC22A17, SLC25A23,
SLC6A17, SLC6A7, SLC8A2, SMIM10L2A, SNAP25, SNAP91, SNCB, SNPH, SPARCL1, SPTAN1, SPTBN2, SPTBN4, SRCIN1, SRRM3, STMN3, STX1A, STX1B, STXBP1, SULT4A1, SV2A, SV2B, SYN1, SYN2, SYNGR1, SYNGR3,
SYP, SYT1, SYT11, SYT2, TEF, THRA, TMEM130, TMEM151A, TMEM151B, TMEM179, TMEM59L, TMOD2, TOM1L2, TPPP, TSPAN7, TUBB4A, UNC13A, UNC5A, VAMP2, VSNL1, VXN, YWHAG, YWHAH, ZNF365
